Organism: Caenorhabditis elegans
Source: WormBase phenotype annotations

Genes whose perturbation gives this phenotype (13):
- hmr-1 (Cadherin-related hmr-1): (RNAi) WBPaper00005969
- dlg-1 (Disks large homolog 1): (RNAi) WBPaper00032467; (RNAi) WBPaper00004983
- unc-94 (Tropomodulin): (RNAi) WBPaper00041277
- linc-109 (ncRNA): (RNAi) WBPaper00005969
- let-413 (PDZ domain-containing protein;Protein Scribble homolog let-413): (RNAi) WBPaper00032467
- lin-12 (lin-12/Notch intracellular domain): (allele) WBPaper00031590
- T23G4.128: (allele) WBPaper00005188
- tlp-1 (Zinc finger protein tlp-1): (allele) WBPaper00005188
- let-502 (Rho-associated protein kinase let-502): (RNAi) WBPaper00041277
- zen-4 (Kinesin-like protein): (allele) WBPaper00024189
- hmp-1 (Alpha-catenin-like protein hmp-1;Vinculin): (RNAi) WBPaper00005969
- hmp-2 (Armadillo/beta-catenin-like repeat protein;Beta-catenin-like protein hmp-2): (allele) WBPaper00046634; (RNAi) WBPaper00005969
- wts-1 (Serine/threonine-protein kinase WARTS homolog): (allele) WBPaper00034726

Phenotype: adherens junction variant
Any variation in a cell junction at which the cytoplasmic face of the plasma membrane is attached to actin filaments compared to control.
Identifier: WBPhenotype:0001745
Parent terms: is a intercellular junction variant
